Interleukin-12 signaling
Homo sapiens, miEAA, miRPathDB Reactome mature

microRNAs (32):
hsa-miR-1-3p, hsa-miR-129-1-3p, hsa-miR-129-2-3p, hsa-miR-130a-5p, hsa-miR-133a-3p, hsa-miR-15b-5p, hsa-miR-16-5p, hsa-miR-200a-5p, hsa-miR-200b-3p, hsa-miR-200c-3p, hsa-miR-206, hsa-miR-224-5p, hsa-miR-23b-3p, hsa-miR-23c, hsa-miR-30c-5p, hsa-miR-378a-3p, hsa-miR-378b, hsa-miR-378d, hsa-miR-378e, hsa-miR-378f, hsa-miR-378h, hsa-miR-378i, hsa-miR-3914, hsa-miR-422a, hsa-miR-4638-3p,
hsa-miR-5004-3p, hsa-miR-503-3p, hsa-miR-524-5p, hsa-miR-615-3p, hsa-miR-642b-5p, hsa-miR-651-3p, hsa-miR-668-3p
